Set: SK-PN-DW
Species: Homo sapiens
Database: Enrichr library DepMap WG CRISPR Screens Broad CellLines 2019
Set type: genes whose CRISPR knockout reduces the fitness of a cancer cell line
Resource: https://depmap.org/

Genes (348):
AAAS AAK1 ABCA5 ABCB10 ABT1 ACLY ACSL3 ACTR5 ADAT3 AGO3 AGPAT5 AHCYL1 ALDH18A1 ALG12 AMBRA1 ANKRD11 ANKS6 AOC3 ARMH1 ARSA ASH2L ATN1 ATP1B3 ATP2B4 ATP5MC1
ATP5MG ATP6V0D1 ATP6V1B1 ATXN1 B3GNT4 BBLN BCAN BLTP2 BRD2 BRMS1 C12orf56 C16orf86 C17orf58 CA7 CABP4 CAND1 CASC3 CCDC144A CCDC30 CCNL2 CDK13 CELF1 CEP152 CEP55 CEPT1
CHTF18 CIMAP3 CKAP2 CLDN19 CLDN6 CLK2 CLPB CLUH CNGA4 CNIH2 COG6 COG7 COX11 CPT2 CTC1 CTDSPL2 CYB561 CYB5B CYFIP1 CYP27B1 DAZAP1 DBNDD1 DCAKD DCLK1 DCPS
DDI2 DDN DDX19B DDX28 DHRS7B DNAJA1 DPH2 DPH5 DPPA3 DROSHA DYRK1A E2F1 EED EFHC1 EGLN2 EIF4EBP1 EIPR1 ELOF1 EMC2 EMC6 EPC1 EPC2 ESPN EXTL1 F2
FAAP100 FAM219A FCGR1BP FCN2 FGFR1OP2 FNDC10 FOXRED2 FRG1 FURIN GABPB2 GATB GET4 GLIS2 GLRX3 GON4L GPHRA GPR137 GPR179 GSTM3 GSTM4 GTF2H2 GTF3C3 H1-2 H1-4 H2BC21
H3C1 HAPLN2 HELB HID1 HRAS HS6ST1 IDH3A IER3 IMPA2 ING2 INO80B INTS12 IPO5 IQCC IRS1 JMY KCND3 KCNJ4 KIF15 KLF7 KLHDC4 KMT2D KNTC1 KRT17 KRTAP15-1
KRTAP9-4 LARP1 LCMT1 LCN10 LOXL3 LRP1B LRRC3C LRRC45 LSM10 LTB4R2 MAPKAP1 MARCHF5 MARCHF9 MCRIP2 MCRS1 METTL23 MEX3A MIMS1 MINDY1 MIP MKRN2OS MLX MMP17 MNT MPPED1
MRPL22 MSL1 MTCH2 MTURN MYL9 MYLIP NAA40 NAGLU NCOA4 NDUFA9 NDUFS1 NDUFS3 NDUFS8 NEK6 NEUROD1 NGF NGLY1 NPAS4 NPIPA5 NRAS NUFIP1 NUP50 OGFOD1 OR52W1 OSBP
OVGP1 PARN PCNT PDCD6IP PEF1 PER3 PEX1 PEX10 PGBDF PHKG2 PIAS3 PIEZO1 PIGX PIK3CA PLEKHN1 POLG POLR1G PPIAL4D PPM1J PPP1R14B PRAMEF5 PRDM11 PRMT2 PRUNE1 PSAT1
PSMB10 PSMF1 PTAR1 PTCD1 PTCH2 PTDSS1 PYCR1 PYGM RAB11A RAB18 RAB26 RAB3GAP2 RAD1 RAMP2 RBM18 RBM4 RBM5 RCOR2 RER1 RFC1 RFFL RHOA RNASEH2A RNF181 RNF207
RNF216 RPL21 RPS10 RPUSD4 RREB1 SCAF4 SCNM1 SCRN3 SET SETD5 SH3BP1 SH3GL1 SHLD1 SLC14A2 SLC1A5 SLC25A22 SLC25A28 SLC35G6 SLC38A11 SLC38A2 SMG8 SNRPB2 SP2 SPATA2L SPPL2C
SREBF1 SRL SRM SSH2 SSR2 ST13 STAG1 STRIP2 STT3A STUB1 STXBP1 SUOX SYT12 SYT15 SYT5 TACO1 TAF1A TANK TAS2R10 TBC1D20 TBC1D28 TBL1XR1 TFAP4 TIAL1 TIPRL
TMEM240 TMEM41A TMEM69 TOMM70 TP53BP1 TPM3 TRIM8 TRIM9 TRMT10C TRPV2 TSC22D2 TUBG2 TUSC2 TVP23C UBE2C UBE2J2 UBE2O UBE2S UBE2Z UBE3D UBL4B UBQLN1 UFSP2 UGT1A6 UMPS
USP19 UVRAG VAC14 VPS37C VPS54 WBP1L WDR48 WDR54 WDR59 WDR83OS YIPF5 YTHDF2 ZACN ZBTB7A ZEB2 ZNF283 ZNF335 ZNF367 ZNF436 ZNF536 ZNF705A ZNHIT1 ZPBP2
